# metaphase/anaphase transition of cell cycle

Organism: Homo sapiens
Source: Harmonizome dataset GO Biological Process Annotations 2015
Set type: biological process

The cell cycle process in which a cell progresses from metaphase to anaphase as part of the cell cycle. (Gene Ontology, GO_0044784)

Genes (7):
- APC (APC regulator of Wnt signaling pathway)
- BUB1B (BUB1 mitotic checkpoint serine/threonine kinase B)
- CDC23 (cell division cycle 23)
- CDC27 (cell division cycle 27)
- CIT (citron rho-interacting serine/threonine kinase)
- FBXO5 (F-box protein 5)
- PLK1 (polo like kinase 1)

Link: http://amigo.geneontology.org/amigo/term/GO:0044784
